# ZBTB40 (zinc finger and BTB domain containing 40)

Organism: Homo sapiens
Source: ChEA3 tissue library, breast
Content: genes co-expressed with the factor in samples of this tissue

Co-expressed genes (299):
CYP26A1, KDM4E, CACNA1I, ABCF2P1, SLC16A6P1, FAM27E3, NPM1P10, OR52N4, SPATC1, OR52Z1, RP11-30P21.2, RP11-548K12.13, FAM186B, NAB2, OR2F1, RP11-632K21.3, GGT7, RP11-265B8.5, RP11-611O2.2, ABHD17AP4, OR8T1P, OR2S2, OR7G3, OR52H2P, RPS15AP7,
RP11-125H8.1, CFAP65, AP004289.2, PCDHA8, OR4D2, RCVRN, OR4S2, USF2, HSPD1P14, RNF157, SIGLEC7, PTTG2, C11orf42, OR2AT2P, OR10J1, RP11-703P11.1, OR5D3, MTCO2P6, RP11-384B12.2, MIPEPP2, MTND6P1, AC008173.1, RP11-468N14.6, PIGPP2, OR13C7,
OR10AB1P, RP3-348I23.3, RP1-127L4.10, GPR6, DLG4, GAPDHP34, OR4C50P, OR7G15P, PRSS58, ZNF736P9Y, IGLV8OR8-1, RP11-548K12.12, MIX23P2, RP11-432M8.1, UBQLN3, RPA2P2, CIMIP7, RP11-368M16.10, OR9M1P, CTNND2, AMELY, ATG3P1, OR4C2P, OR2M7, RP11-558F24.2,
OR2AM1P, OR4D7P, RP11-747I9.1, OR4D1, RP11-40H19.1, TPM3P3, KCNJ18, RP11-147B8.1, C16orf90, DNAJC19P9, CTD-2533K21.3, OR1L6, CTD-2620I22.2, FDPSP6, RP11-308N19.5, OR7E148P, SOX30, RBM22P12, RPS23P1, RP11-235D19.4, OR8C1P, SLCO3A1, MT1JP, BMS1P21, RP11-494M8.1,
DUSP26, CCDC60, RBM17P3, CCDC70, RTL1, OR11H4, NYAP1, OR10J8P, RP1-142F18.2, OR2T34, NRXN1, COX6CP2, TSKS, LHX5, ENO4, OR10J3, GPR45, OR3A1, HK2P1, DNAI1, HMX3, TAAR8, FSHB, RP11-560I19.2, OR1J1,
PRKACG, CACYBPP1, EEF1A1P32, OR7C2, OR2D2, GJA8, BTF3P11, IFITM5, SYT2, RP11-735A19.2, SLC10A4, GRIK4, PITPNM2, KCNMB2, AAAS, DUX4L4, SIGLEC17P, RP11-456N14.6, AC006026.9, KCNG2, FOXB2, C22orf31, KCTD8, RP11-178D12.2, CTD-2290P7.1,
BHLHE22, RP11-452K12.6, CTD-2054N24.1, CTD-2613O8.1, HROB, PHF2, OR52E5, R3HDM2P2, OR52K3P, RP11-306K13.1, WASH5P, RP11-173G21.1, OR52U1P, RHOH, CNGA2, AP1B1P1, AC108938.5, MRPS11P1, OR7A3P, HNRNPCP3, ASIC5, CAMKV, HCFC2, GTF3AP1, BRD7P2,
HNRNPCP7, IGHV1OR15-9, CH507-210P18.3, RPL7P34, NDFIP1P1, ARMC12, RABEPKP1, RPSAP44, CCL15, PM20D1, PGAM1P5, CTD-2270N23.1, RP11-6L6.2, PGAM2, ASXL1, ENDOV, SAPCD2P4, OR10J2P, CRYBA1, TRPM3, KDM3A, EEF1A1P33, NDUFS8, ADRA1A, FEV,
AC092573.2, HERC1, KCNQ4, SPRR2B, C1QL4, NPM1P17, FMO6P, MAP2K4P1, SSU72L6, TSC1, KLF7P1, RP11-341A11.3, MED13L, VEZF1P1, CD2BP2, ACOD1, SERTM1, VSX2, TCF7, OR2AT1P, RP11-69L16.5, TRAV13-2, SMG5, IFNWP2, AC115115.4,
MTCO1P31, CA15P2, AC005559.3, KLF7, AKAP3, RP11-958N24.2, OR51D1, SIRPAP1, PCDHA2, RP11-973N13.2, RP11-358N4.3, OR52E8, TTC9B, ATXN7L2, ISL2, OR4C6, SAP18P2, FEZF1, CYTH4, RBM10, SH3GL1P2, OR2T3, MON2, MTCO1P6, AC012497.2,
CFL1P4, OR11H7, ZNF740, KANSL1, EEF1A1P42, TMEM196, ZSWIM8, GLYATL1B, OR2T6, MT1M, RPL7AP10, TCP11X3P, UNC5CL, SPRR2F, MAST4, SLC35H1, ULBP3, RANBP10, TMEM229B, SST, RP11-249L12.1, POLR3E, PAN2, PCM1, VASH1,
ELOA3BP, KIF19, SOX14, ADAM1B, RP11-235E17.2, ZXDC, RP11-241F15.5, RP11-401E5.2, PCDHA9, P2RY8, EEF1A1P27, ARMH4, GRIN2A, GRIN2D, ELF2, TULP1, GPATCH8, ZNF814, TLDC2, MYBPH, CHTF8P1, RP11-497J7.1, MGAT5B, SMARCD1
